(+)-abscisic acid D-glucopyranosyl ester transmembrane transporter activity
Arabidopsis thaliana, Gene Ontology annotations

Enables the transfer of (+)-abscisic acid D-glucopyranosyl ester from one side of a membrane to the other.

Identifier: GO:1902417
Synonyms: ABA-GE transmembrane transporter activity; abscisic acid glucosyl ester transmembrane transporter activity
Parent terms: is a glucoside transmembrane transporter activity
Aspect: molecular function
Evidence codes: IBA biological aspect of ancestor; IDA direct assay; IEA electronic annotation

Genes annotated directly (4):
- ABCC11 (multidrug resistance-associated protein 12): enables, IEA
- ABCC12 (multidrug resistance-associated protein 13): enables, IEA
- ABCC2 (multidrug resistance-associated protein 2): enables, IDA PMID:24028845; IBA; IEA
- ABCC1 (multidrug resistance-associated protein 1): enables, IDA PMID:24028845; IBA; IEA
